Organism: Danio rerio
Source: Alliance of Genome Resources disease annotations
Evidence codes: IEA electronic annotation

Associated genes (1):
- aars1 (alanyl-tRNA synthetase 1): implicated via orthology, IEA based on AARS1 (Hsa)

Disease: nonphotosensitive trichothiodystrophy 8
A nonphotosensitive trichothiodystrophy that is characterized by brittle hair and nails and scaly skin, accompanied by failure to thrive, microcephaly, and neuromotor developmental delay that has material basis in compound heterozygous mutation in the AARS1 gene on chromosome 16q22.
Identifier: DOID:0061023
Synonyms: TTD8
Parent terms: is a autosomal recessive disease; is a nonphotosensitive trichothiodystrophy
